MRS4654
Homo sapiens, Probes & Drugs

Targets (5):
- TSPO (translocator protein): biochemical pActivity 5.33
- CYP2C9 (cytochrome P450 family 2 subfamily C member 9): biochemical pActivity 4.98
- P2RY14 (purinergic receptor P2Y14): antagonist; biochemical pActivity 7.82; cellular pActivity 7.82
- SIGMAR1 (sigma receptor chaperone 1): biochemical pActivity 5.57
- TMEM97 (transmembrane protein 97): biochemical pActivity 5.32
